Organism: Homo sapiens
Source: miEAA, GO Annotations indirect mature

microRNAs (119):
hsa-miR-3689b-3p, hsa-miR-8066, hsa-miR-130a-3p, hsa-miR-3689c, hsa-miR-93-5p, hsa-miR-6788-5p, hsa-miR-30b-3p, hsa-miR-548s, hsa-miR-454-3p, hsa-miR-26b-5p, hsa-miR-19b-3p, hsa-miR-3689a-3p, hsa-miR-6499-3p, hsa-miR-6864-3p, hsa-miR-30c-1-3p, hsa-let-7b-3p, hsa-miR-301a-3p, hsa-miR-203b-3p, hsa-miR-584-3p, hsa-miR-3612, hsa-let-7e-5p, hsa-miR-4728-5p, hsa-let-7a-3p, hsa-miR-219b-3p, hsa-miR-6849-3p,
hsa-miR-508-5p, hsa-miR-21-5p, hsa-miR-558, hsa-miR-4786-5p, hsa-miR-485-5p, hsa-miR-4650-5p, hsa-miR-6884-5p, hsa-miR-650, hsa-miR-6720-5p, hsa-miR-6511a-5p, hsa-miR-3672, hsa-miR-520h, hsa-miR-381-3p, hsa-miR-526b-3p, hsa-miR-4328, hsa-miR-7106-5p, hsa-miR-7158-3p, hsa-miR-519a-3p, hsa-miR-513b-5p, hsa-miR-6500-3p, hsa-miR-106b-5p, hsa-miR-17-5p, hsa-miR-4487, hsa-miR-3192-5p, hsa-miR-335-5p,
hsa-miR-300, hsa-miR-3973, hsa-miR-98-3p, hsa-miR-3120-3p, hsa-miR-769-5p, hsa-miR-665, hsa-miR-124-3p, hsa-miR-6516-5p, hsa-miR-561-3p, hsa-miR-4666a-3p, hsa-miR-520g-3p, hsa-miR-6771-3p, hsa-miR-519d-3p, hsa-miR-519c-3p, hsa-miR-3666, hsa-miR-302f, hsa-miR-223-3p, hsa-miR-4257, hsa-miR-519b-3p, hsa-let-7f-1-3p, hsa-miR-4277, hsa-miR-890, hsa-miR-20b-5p, hsa-miR-5093, hsa-miR-149-3p,
hsa-miR-298, hsa-miR-3670, hsa-miR-6780a-5p, hsa-miR-1910-3p, hsa-miR-1273h-5p, hsa-miR-3667-5p, hsa-miR-6889-3p, hsa-miR-498-5p, hsa-miR-3614-5p, hsa-miR-4719, hsa-miR-3160-3p, hsa-miR-2467-3p, hsa-miR-455-3p, hsa-miR-1827, hsa-miR-6512-3p, hsa-miR-30c-2-3p, hsa-miR-3190-5p, hsa-miR-20a-5p, hsa-miR-6785-5p, hsa-miR-1972, hsa-miR-4715-3p, hsa-miR-7160-5p, hsa-miR-887-5p, hsa-miR-6779-5p, hsa-miR-6801-5p,
hsa-miR-599, hsa-miR-3688-3p, hsa-miR-582-5p, hsa-miR-6799-5p, hsa-miR-6883-5p, hsa-miR-301b-3p, hsa-miR-873-3p, hsa-miR-4329, hsa-miR-4478, hsa-miR-3929, hsa-miR-5690, hsa-miR-3926, hsa-miR-19a-3p, hsa-miR-106a-5p, hsa-miR-1227-3p, hsa-miR-130b-3p, hsa-miR-4649-3p, hsa-miR-4295, hsa-miR-766-3p

microRNA set: C-4 methylsterol oxidase activity (GO:0000254)
